Relations of Homo sapiens GDPD4 in curated interaction databases, through Pathway Commons

GDPD4 interacts with KRT8 (IntAct/BioGRID) [PMID 30021884]; RNF181 (BioGRID) [PMID 33961781].